# peptide transmembrane transporter activity

Organism: Canis lupus familiaris
Source: Gene Ontology annotations
Aspect: molecular function
Evidence codes: IEA electronic annotation

Enables the transfer of a peptide from one side of a membrane to the other.

Genes annotated directly (2):
- DISP1 (dispatched RND transporter family member 1): enables, IEA
- TAP2 (transporter 2, ATP binding cassette subfamily B member): enables, IEA

Further genes annotated to more specific terms (3):
ABCB9 SLC15A1 SLC15A2

Identifier: GO:1904680
Parent terms: is a transmembrane transporter activity
Child terms with annotated genes: peptide:proton symporter activity (2); ABC-type peptide transporter activity (2)
